Organism: Homo sapiens
Source: Harmonizome dataset DISEASES Text-mining Gene-Disease Association Evidence Scores
Set type: disease
Association: gene-disease associations from automated text-mining of biomedical literature
Measurement: association by text-mining

Genes (22):
PRDM13, SRRM4, MCM9, JKAMP, RAB18, CROCC, PHF20, COA8, SYP, HGF, ANK1, PAX6, ADRB2, HNF4A, MYC, RHO, MET, MAP1B, CDK2, PARP1, BCL2L1, SMARCB1

Gene list: large cell medulloblastoma
A medulloblastoma that is characterized by cells that are larger than would be normally expected. (Human Disease Ontology, DOID_3857)
